Organism: Homo sapiens
Source: Harmonizome dataset PFOCR Pathway Figure Associations 2024
Set type: pathway
Association: protein-pathway associations extracted from figures in published literature
Measurement: association by literature curation

Genes (13):
- PRKCA (protein kinase C alpha)
- PTEN (phosphatase and tensin homolog)
- PRKACA (protein kinase cAMP-activated catalytic subunit alpha)
- CRK (CRK proto-oncogene, adaptor protein)
- HRAS (HRas proto-oncogene, GTPase)
- CASK (calcium/calmodulin dependent serine protein kinase)
- HGF (hepatocyte growth factor)
- GRB2 (growth factor receptor bound protein 2)
- HPSE (heparanase)
- TG (thyroglobulin)
- BSG (basigin (Ok blood group))
- PTPN11 (protein tyrosine phosphatase non-receptor type 11)
- JUN (Jun proto-oncogene, AP-1 transcription factor subunit)

Gene list: PMC2907250__F1
The three top ranked pathways in this study.'Syndecan-1-mediated signaling events' from PID; (B) 'Signaling of hepatocyte growth factor (c-Met)' from BioCarta; (C) 'Growth hormone signaling pathways' from BioCarta (Pathway Figure Optical Character Recognition, )
Study: PMC2907250
Link: https://pfocr.wikipathways.org/figures/PMC2907250__F1.html
